Organism: Caenorhabditis elegans
Source: Alliance of Genome Resources curated wild-type expression

Genes expressed here (83):
- acc-2 (Acetylcholine-gated chloride channel subunit acc-2): (Nematoda Life Stage, in situ reporter) PMID:33378642; (Nematoda Life Stage, in situ reporter) PMID:26705699
- ace-3 (Carboxylic ester hydrolase): (Nematoda Life Stage, in situ reporter) PMID:26705699
- ace-4 (Carboxylic ester hydrolase): (Nematoda Life Stage, in situ reporter) PMID:26705699
- ahr-1 (Aryl hydrocarbon receptor protein 1): (Nematoda Life Stage, in situ reporter) PMID:15136141
- alr-1 (Homeobox ARX homolog alr-1): (L4 larva Ce, in situ reporter) PMID:32814896
- arcp-1 (ANK_REP_REGION domain-containing protein): (Nematoda Life Stage, in situ reporter) PMID:31757604
- arrd-4 (Arrestin C-terminal-like domain-containing protein): (Nematoda Life Stage, in situ reporter) PMID:33378642; (Nematoda Life Stage, in situ reporter) PMID:15693946
- cam-1 (Tyrosine-protein kinase receptor cam-1): (Nematoda Life Stage, in situ reporter) PMID:10556063
- ceh-100 (Homeobox domain-containing protein): (L4 larva Ce, expression assay) PMID:32814896
- ceh-21 (Homeobox protein ceh-21): (L4 larva Ce, in situ reporter) PMID:32814896
- ceh-30 (Homeobox protein ceh-30): (L4 larva Ce, in situ reporter) PMID:32814896
- ceh-38 (Homeobox protein ceh-38;One cut domain family member): (L4 larva Ce, in situ reporter) PMID:32814896
- ceh-39 (Homeobox protein ceh-39): (L4 larva Ce, in situ reporter) PMID:32814896
- ceh-41 (Homeobox domain-containing protein): (L4 larva Ce, in situ reporter) PMID:32814896
- ceh-44 (Homeobox protein cut-like ceh-44): (L4 larva Ce, expression assay) PMID:32814896
- ceh-48 (One cut domain family member): (L4 larva Ce, in situ reporter) PMID:32814896
- ceh-58 (Homeobox domain-containing protein): (L4 larva Ce, expression assay) PMID:32814896
- ceh-74 (Homeobox domain-containing protein): (L4 larva Ce, in situ reporter) PMID:32814896
- ceh-82 (Homeobox domain-containing protein): (L4 larva Ce, in situ reporter) PMID:32814896
- ceh-88 (Homeobox domain-containing protein): (L4 larva Ce, in situ reporter) PMID:32814896
- ceh-89 (Homeodomain-only protein): (L4 larva Ce, expression assay) PMID:32814896
- cho-1 (High-affinity choline transporter 1): (Nematoda Life Stage, in situ reporter) PMID:33378642; (Nematoda Life Stage, in situ reporter) PMID:26705699
- clc-6 (Clc-like protein): (Nematoda Life Stage, in situ reporter) PMID:15693946
- dkf-2 (Serine/threonine-protein kinase dkf-2): (Nematoda Life Stage, in situ reporter) PMID:19671928
- dop-5 (G-protein coupled receptors family 1 profile domain-containing protein): (Nematoda Life Stage, in situ reporter) PMID:27984591
- dop-6 (G-protein coupled receptors family 1 profile domain-containing protein): (Nematoda Life Stage, in situ reporter) PMID:33378642; (Nematoda Life Stage, in situ reporter) PMID:27984591
- dyf-11 (TRAF3-interacting protein 1): (Nematoda Life Stage, in situ reporter) PMID:15693946
- egl-1 (Programmed cell death activator egl-1): (3-fold embryo Ce, in situ reporter) PMID:31519744; (larva Ce, in situ reporter) PMID:31519744; 3 more
- egl-13 (HMG box domain-containing protein;Transcription factor egl-13): (Nematoda Life Stage, in situ reporter) PMID:23671427
- egl-2 (Potassium voltage-gated channel protein eag): (Nematoda Life Stage, in situ reporter) PMID:10559392
- eol-1 (Decapping nuclease): (Nematoda Life Stage, in situ reporter) PMID:25274815
- fax-1 (Nuclear hormone receptor family member fax-1): (Nematoda Life Stage, in situ reporter) PMID:10648229
- flp-10 (FMRF-Like Peptide): (Nematoda Life Stage, in situ reporter) PMID:15236235
- flp-11 (SPLDEEDFAPESPLQ-amide): (Nematoda Life Stage, in situ reporter) PMID:15236235
- flp-19 (WANQVRF-amide): (Nematoda Life Stage, in situ reporter) PMID:33378642; (Nematoda Life Stage, in situ reporter) PMID:15236235
- flp-21 (GLGPRPLRF-amide): (Nematoda Life Stage, in situ reporter) PMID:28143932; (Nematoda Life Stage, in situ reporter) PMID:19349961
- flp-8 (FMRF-Like Peptide): (Nematoda Life Stage, in situ reporter) PMID:28143932; (Nematoda Life Stage, in situ reporter) PMID:33378642; 2 more
- gcy-1 (Receptor-type guanylate cyclase gcy-1): (Nematoda Life Stage, in situ reporter) PMID:16547101
- gcy-25 (Receptor-type guanylate cyclase gcy-25): (Nematoda Life Stage, in situ reporter) PMID:16547101; (Nematoda Life Stage, in situ reporter) PMID:33378642
- gcy-32 (Soluble guanylate cyclase gcy-32): (Nematoda Life Stage, in situ reporter) PMID:9096403
- gcy-33 (Soluble guanylate cyclase gcy-33;guanylate cyclase): (Nematoda Life Stage, in situ reporter) PMID:19323996
- gcy-34 (Soluble guanylate cyclase gcy-34): (Nematoda Life Stage, in situ reporter) PMID:15220933
- gcy-35 (Guanylate cyclase domain-containing protein;Soluble guanylate cyclase gcy-35): (Nematoda Life Stage, in situ reporter) PMID:15220933; (Nematoda Life Stage, in situ reporter) PMID:15203005; 2 more
- gcy-36 (Soluble guanylate cyclase gcy-36): (Nematoda Life Stage, in situ reporter) PMID:15203005; (Nematoda Life Stage, in situ reporter) PMID:33378642; 1 more
- gcy-37 (Soluble guanylate cyclase gcy-37): (Nematoda Life Stage, in situ reporter) PMID:15220933
- glb-5 (Globin domain-containing protein): (Nematoda Life Stage, in situ reporter) PMID:19285466; (Nematoda Life Stage, in situ reporter) PMID:25505325
- gpa-8 (Guanine nucleotide-binding protein alpha-8 subunit): (Nematoda Life Stage, in situ reporter) PMID:10192394
- hmbx-1 (Homeobox-containing protein 1): (L4 larva Ce, in situ reporter) PMID:32814896
- ins-3 (putative insulin-like peptide beta-type 3): (Nematoda Life Stage, in situ reporter) PMID:25128585
- ins-4 (putative insulin-like peptide beta-type 1): (Nematoda Life Stage, in situ reporter) PMID:25128585; (Nematoda Life Stage, in situ reporter) PMID:31676170
- ins-7 (Insulin-like peptide 7;putative insulin-like peptide beta-type 4): (Nematoda Life Stage, in situ reporter) PMID:23395381
- lgc-38 (Gamma-aminobutyric acid receptor subunit beta): (Nematoda Life Stage, in situ reporter) PMID:27740909
- lin-41 (Protein lin-41): (Nematoda Life Stage, expression assay) PMID:35622497
- malt-1 (Mucosa-associated lymphoid tissue lymphoma translocation protein 1): (Nematoda Life Stage, in situ reporter) PMID:32350248
- mapk-15 (Mitogen-activated protein kinase 15): (larva Ce, in situ reporter) PMID:29879119
- mnm-2 (Zinc finger protein mnm-2): (Nematoda Life Stage, in situ reporter) PMID:17916347
- ncx-5 (Sodium/calcium exchanger membrane region domain-containing protein): (Nematoda Life Stage, in situ reporter) PMID:23893482
- nlg-1 (Carboxylesterase type B domain-containing protein;Neuroligin-1): (Nematoda Life Stage, in situ reporter) PMID:30559302
- nlp-3 (Neuropeptide-Like Protein): (Nematoda Life Stage, in situ reporter) PMID:30677018
- nphp-1 (Nephrocystin-1-like protein): (Nematoda Life Stage, in situ reporter) PMID:15693946
- nphp-4 (uncharacterized protein): (Nematoda Life Stage, in situ reporter) PMID:33005885; (Nematoda Life Stage, in situ reporter) PMID:15693946
- npr-1 (Neuropeptide receptor npr-1): (Nematoda Life Stage, in situ reporter) PMID:23739964; (Nematoda Life Stage, in situ reporter) PMID:12410311; 2 more
- npr-19 (G-protein coupled receptors family 1 profile domain-containing protein): (Nematoda Life Stage, in situ reporter) PMID:28188220
- ocr-2 (Ion transport domain-containing protein): (Nematoda Life Stage, in situ reporter) PMID:33378642
- osm-6 (Intraflagellar transport protein 52 C-terminal domain-containing protein): (Nematoda Life Stage, in situ reporter) PMID:30254025
- pdfr-1 (Calcitonin receptor-like protein 1): (Nematoda Life Stage, in situ reporter) PMID:23143519
- pdl-1 (Phosphodiesterase delta-like protein): (Nematoda Life Stage, in situ reporter) PMID:25505325
- pef-1 (Serine/threonine-protein phosphatase with EF-hands pef-1): (Nematoda Life Stage, in situ reporter) PMID:11312268
- pitp-1 (DDHD domain-containing protein): (Nematoda Life Stage, in situ reporter) PMID:33368638
- rig-4 (Protein sidekick homolog): (Nematoda Life Stage, in situ reporter) PMID:19341471
- sra-10 (Serpentine receptor class alpha-10): (Nematoda Life Stage, in situ reporter) PMID:7585938
- sra-11 (Serpentine receptor class alpha-11): (Nematoda Life Stage, in situ reporter) PMID:29293491
- srg-14 (Serpentine receptor class gamma-14): (Nematoda Life Stage, in situ reporter) PMID:29293491
- sri-12 (G protein-coupled receptor): (Nematoda Life Stage, in situ reporter) PMID:29293491
- srt-68 (Serpentine Receptor, class T): (Nematoda Life Stage, in situ reporter) PMID:29293491
- tax-2 (Cyclic nucleotide-binding domain-containing protein): (Nematoda Life Stage, in situ reporter) PMID:33378642
- tax-4 (Cyclic nucleotide-gated channel): (Nematoda Life Stage, in situ reporter) PMID:8893027
- tmc-1 (Transmembrane channel-like protein 1): (Nematoda Life Stage, in situ reporter) PMID:23364694
- top-1 (DNA topoisomerase 1): (Nematoda Life Stage, in situ reporter) PMID:22452997
- unc-17 (Vesicular acetylcholine transporter unc-17): (Nematoda Life Stage, in situ reporter) PMID:26705699
- unc-47 (Vesicular GABA transporter): (Nematoda Life Stage, in situ reporter) PMID:27740909
- unc-86 (Transcription factor unc-86): (Nematoda Life Stage, immunohistochemistry) PMID:2257628; (L4 larva Ce, expression assay) PMID:32814896; 2 more
- Y55D5A.1 (Mediator complex subunit 8): (Nematoda Life Stage, in situ reporter) PMID:15693946

Structure: URXL
Ring interneuron
Identifier: WBbt:0004928
Parent terms: is a head neuron; is a URX; part of dorsal ganglion
